Organism: Mus musculus
Source: Enrichr library ENCODE Histone Modifications 2015
Set type: genes marked by a histone modification in a cell type, from ChIP-seq
Resource: http://genome.ucsc.edu/ENCODE/downloads.html

Genes (1999):
Gstt1, Antxr2, Smyd3, Spata17, G6pdx, Myo16, Xkr4, Stk33, Sema6d, Fgf7, Slc43a3, Morc2a, Atp6v1e1, Cdh2, Ctsl, Slc2a5, Crat, Katnal2, Ap1m1, Oprk1, Tent5b, Rhpn1, Stk26, Olfml1, Pcdhgb7,
Prxl2a, Rpe, Pdgfrb, Alox15, Zswim5, Armh3, Plcg2, C130026L21Rik, Kcnk15, Srek1ip1, Ahr, Nfatc2ip, Slc45a1, Pgap2, Zfp229, Galnt5, Hnf4g, Chrnb4, Zfyve1, Hmx2, Fam89a, Gpr157, Uckl1, Cenatac, Slc1a1,
Med6, Gpr37, C1ql3, Prtg, Neurod1, Slc25a17, Rab32, Rap2c, Mcm3, Fbxo17, Ston1, Cd46, Trim56, Zranb2, Rint1, Lrrc14, Tnfrsf12a, Trappc2b, Sox7, Tspan31, Hs1bp3, Acot4, Gm9958, Pou4f3, Lars1,
Sec24d, B130034C11Rik, Dnajc11, Stx1b, Ddx46, Kcnq5, Gabrd, Mst1r, Shisal2a, E330013P04Rik, Igsf10, Ccdc24, Il12rb2, Pycr1, Wdsub1, Crip2, Prrt4, Tcim, Myo9a, Mcmdc2, Ift70b, Rasl10a, Bbs12, BC053749, Eno2,
Agfg2, Ddx54, Rad23a, Fibin, Rab20, Frmd8, Firre, Kcnh7, Slc6a7, Rbms2, Sfrp4, Onecut1, Apbb3, Eaf2, Zfp472, Plpp7, Lrrc75b, Ksr2, Slc33a2, Sptlc2, Aldh6a1, Imp3, Zfp933, Htra1, Fbn2,
Duoxa2, Hdac11, Zfp677, Ppcs, Zfp712, Elovl3, D130017N08Rik, Gm20257, Ercc3, Ggnbp1, Hps6, Slc35g1, Ldoc1, Lin28b, Cmtr2, Pla2g15, Dock11, Plek2, Grp, Wrap73, Aifm3, Tal2, Ntf5, S100a10, Grb14,
Rbm46, Pdrg1, Rtp4, Frem2, Polr2e, Trim9, Galc, Zfp764l1, Ccdc117, Cfap210, Fgd4, Kif26b, Rab11fip3, Dpy19l2, Alkbh3, Gca, Lactb2, Gusb, Mfn2, Abhd16a, Rasl11b, Pcdhgb1, Fbxl21, Nrxn1, Mix23,
Trmt2b, Cuta, Nfkbie, Siah2, D130043K22Rik, Runx1t1, Dnaaf3, Calcrl, Gpx7, Tnrc6a, Scarf1, Kbtbd6, Msantd3, Adrb2, Zdhhc7, Hfm1, Bdkrb2, Scg3, Ino80b, Znrd2, Mblac1, Duoxa1, Ticam1, Gstz1, Fbxl15,
Spire2, Kcnmb2, Maff, Zfp871, Adm2, Accs, Gm6034, Rab9b, Slc2a8, Sephs2, Gpr68, Bola2, Tspan2, Phka2, Mir330, Cfdp1, Gsc, Slc16a7, Zfp709, Gper1, Nudt14, Snord49b, Pik3c3, Cbr3, Zfand6,
Srms, Pts, Ifitm7, Cep41, Colec12, Gstm5, Nipal4, Zfp111, Snrpd2, Mtx3, Gabbr2, Madd, Aif1l, Tjp1, Ptges, Col6a3, Arhgef19, Kcnip4, AI317395, Tmem62, Rbsn, Adamts5, Fut9, Rp2, Actr3b,
Dnajc6, Fbxw10, Ctu1, Csmd3, Insrr, Efhd1, Txndc12, Atox1, Nfia, Megf8, Parp4, Dlat, Alox12, 4930520O04Rik, Cldn23, Tbx1, Zfp783, Itpripl1, Pcdhga7, Pcdhgb6, Tmsb15b2, Tuba8, Zbtb43, Fra10ac1, Mrps2,
Ythdc1, Pcdhga5, Sh3bgrl2, Tcta, Fads6, Dusp26, Acot11, Stra6l, Rbm11, Ift57, Ca5b, Asic4, Il20ra, Cstf2, Pcdhga3, Pde1b, Zfp418, Rhov, Gm16894, Llgl2, Dhtkd1, Pbx4, Mmp28, Sash1, Trp53bp1,
Stac, Pear1, Cenpu, Ufsp1, Gnptab, Rbbp6, Ano3, Rab3d, Mir762, Gm5134, Kash5, Metrn, Nhlrc3, Myzap, Slc6a20a, Zfp442, Pik3r4, Cxcl1, Tmem130, Tmem170b, Hey1, Paqr5, Mir214, Gnal, Kbtbd7,
Tmem45b, Tbce, Tbcb, Mgst1, Phpt1, Col8a1, Ska3, Cyp4f16, Il10ra, Capn5, Dcc, Ctsd, Ppp1r16a, Cnnm2, 1700065D16Rik, Myl12b, 4930523C07Rik, Bdh2, Prcc, Agpat2, Pctp, Cwc22, Gk5, Zfp938, Shank3,
Slc7a4, Flt3, Cdyl2, Zbtb21, Psma5, Kcnj3, Mrps6, Mctp2, Pold4, Polr2i, Slc49a3, Akr1b8, Cyp4f13, Spef2, Gpr155, Marchf8, Mettl18, Cfap43, Tspan14, Sgpp2, Rbm3os, Ttc39b, Syt2, Shroom3, Sgip1,
BC016579, Gm14379, Zim1, Atp8a2, Atf7ip, Tll2, Rhbdl1, Abcb10, 2310001K24Rik, Abcc9, Adam12, Gsta4, Brd9, P2ry2, Rbbp8nl, Mbd1, Wdr17, Insyn1, Mark4, Mir375, Gm9895, Stat2, Adamtsl4, Trpc1, L3mbtl4,
Kctd16, Casp8ap2, Pex11a, Areg, Gulo, Fv1, Cse1l, Nsfl1c, Tmem37, Kcnj8, Magi2, Dysf, Nup62cl, Acvr1, Fgf13, Riok3, Grk3, Mir199a-2, Gldn, Foxd2os, Fads2, 2310001H17Rik, Ascc2, Arpc5l, Nuak2,
BC096441, Ptgs2, Haus2, F11r, Mtus2, Dpp6, Mycbpap, Lxn, Ldaf1, Lsamp, Rcan2, D17H6S53E, Tmem43, Parp1, Ptpn21, Cyp2j9, Rwdd3, Rubcnl, Flt1, Cxcr4, Rtl8b, Chchd1, Eif5a, Acot1, Raet1a,
Timm29, Pdk4, Atosa, Sh3bp4, C1qtnf2, Naxe, Tep1, Snx17, Rps6ka5, Pop7, BC003331, Gng11, Snx32, Fgd1, Klrg2, Gprasp3, Prpf18, Gbf1, Tmem221, Bik, Mapk1ip1l, Tmbim4, Aar2, Snord104, Samd10,
Nudcd3, Gstm7, Nipal3, Rps6kb2, Rsad1, Zfp488, Iqcj, Ly75, Ptpn3, Bid, Akap8l, Pacsin1, Tmcc2, Yju2, Tfb1m, Atad1, Trmt10a, Adam33, Rnf113a1, Klhl4, Ube3d, Elp6, Snrnp70, Fgfr4, Fosl2,
Kif11, Tnfsf12, Krt83, Zkscan6, Krt5, Qrfprl, Zfp239, Gdf7, Cnst, Chrna4, Hpse, Gm13446, Noazfp, Kcnk5, A330070K13Rik, Syndig1l, Ntn1, Ca8, Mcrip2, Rasa2, Ifitm3, Enpep, St3gal6, Nat2, Krt222,
Ggcx, Cd1d1, Gabre, Slc39a6, Ift56, Pdlim3, Ppic, Elf1, 1700120C14Rik, Psmg2, Arl6ip4, Fbxo25, Extl1, Zfp975, Cs, Ereg, Adgrv1, Dnaja2, Prr12, Mettl15, Mogat2, 2610306M01Rik, Marveld3, Mcm3ap, Chrdl1,
Uap1l1, Asb1, Srxn1, Myl9, H2-M3, Zfp820, Gabarap, Psmg3, Kitl, Kyat3, Zfp354a, Apool, Oprd1, Zfp799, Tnfaip2, Pcgf6, Sco1, Gm15133, Nrbp1, Zfp454, Hspa12b, Ccdc68, Map7d2, BC051142, A930007I19Rik,
Nudcd1, Asns, Prr13, Phf7, Ssh3, Clgn, Iqgap3, Matn1, Paip1, Card19, Trmt10b, Armc6, Zfp105, Commd1, Mir5122, Magohb, Trex1, Lgalsl, Hint3, 3110001I22RIK, Itfg2, Hus1, Ap4e1, Hif3a, Fntb,
H2-K1, Plcb3, Man2c1, Rbm43, Tmem145, Snora78, Rbfa, Slc18b1, Mrm1, Pgpep1l, Ddx49, Bsn, Hspg2, Emc9, Sfr1, Ywhaq, Cspg4, Plin2, Srgap1, Kcnc1, Epo, Lrrc34, Comtd1, Angptl1, Rad51ap2,
Ap5s1, Tmem59l, Lrrc51, Insyn2b, Stk32b, 4930429B21Rik, Zfp939, Faap24, 6530402F18Rik, Ky, Kdr, Smim7, Frrs1l, Zfp940, Galnt3, Borcs8, Crcp, Rgs4, Dclk2, Itga2, Tbl2, Dph2, Ttc39c, Itga9, Cfap36,
Nmt2, Ccdc13, Setmar, 9530080O11Rik, Galnt18, Ddit4, Emilin2, Noct, Surf6, Med25, Apmap, Tbc1d13, Exoc4, Clxn, Pak3, Napg, Nme6, Kbtbd12, Map3k2, Tgfbrap1, Cfap263, Pex5l, Zfp410, Slc22a5, Zfp184,
Fam161b, Mob3c, Naa16, Pkp2, Arhgdia, Smarcad1, 4933405D12Rik, Mocos, Mlh3, Commd10, Degs1, Psmd12, Mrtfb, Ggnbp2, Rilpl2, Mir100hg, Rnf31, Gata3os, Surf1, Spag16, Nmnat2, Manea, C1galt1, Gorab, Mir707,
Ndufa1, Prrg3, Zfp935, Srebf1, Eif4h, Htr4, Shpk, Aox1, Phactr4, Cops2, Cimip5, Cryl1, Ccdc126, Etv5, Gem, Crmp1, Trim28, Polr2f, Rasgrf2, Ccdc138, Actr1a, Calml4, BC031181, Inpp5f, Dsn1,
Fxyd7, Sult5a1, Scara3, Daw1, Dgat1, Eif4e3, Gpr83, Fam13a, Ddit3, Ppfia2, Dyrk3, Sprn, Nr1d1, Slc25a14, 4930404I05Rik, Cd55, Tap1, Prmt8, Ccnt1, Fbxw9, Wac, Ube2u, Camta2, Spag1, Mir199a-1,
Tcea3, Atp5mj, D630003M21Rik, Tcn2, B3galt2, Drd1, Arpin, Dgka, Uba2, Scrn2, Cisd3, Plekhh3, Kcns1, Vgll2, Sec14l2, Emx1, Fes, 2310034G01Rik, Gtf2a1, Eif3c, BC052040, Meox1, Dpysl5, Zic3, Gm973,
4930447C04Rik, Magoh, Etohd2, Gabrg3, Por, Calhm5, Unc13b, Pcdhga9, Fibcd1, Hid1, Hs3st6, Slc30a3, Prr16, Igsf9, Dera, Kis2, Bpgm, Fhl4, Armh4, Cited1, Clic1, 8030423F21Rik, Galnt6, Crabp2, Nin,
Utp15, Lrrc20, Mitf, Mgat5b, Ndufa8, Plekhm1, Cybrd1, Atp6v1h, Acer2, Dph6, Grina, Hcfc1r1, Lipg, Epha3, Zfp53, Adat2, Etfb, Gstp1, AA388235, Gjd2os, Mvp, Fars2, Zfp457, Sptlc1, Dnajc28,
Rab1b, Lrfn3, Ephx3, Rims4, Ucp1, Grhl1, Ydjc, Edc4, Krcc1, Atp12a, Sack1d, Steep1, Tnfaip6, Nbea, Hspbap1, Cckbr, Mfap1b, Stx8, Zbtb42, Fancf, H3c13, Ttc38, Arhgap33, Tafa1, Sgta,
Vta1, AK129341, Nipsnap1, Cpeb3, Chchd3, Tnfrsf21, Parp2, Gbx2, Pxmp4, Csnk2a2, Yju2b, Tmem161a, Aco1, Grem1, Atoh1, Fosl1, Tgm1, Carinh, Drc1, Brinp2, Fbln7, Nelfa, Med11, Prelp, Gm6938,
Gsdmd, Zpbp, Hs3st1, Pfkp, Ndufaf1, Dnajc16, Hspb1, D430041D05Rik, Ccdc110, AI464131, Trp53i13, Sowahd, Psmd6, Sh2b3, Crip3, Flywch2, Prokr1, D630023F18Rik, Irak1bp1, 2900097C17RIK, Lamb2, Polk, Efcab12, Rexo4, Aptx,
H4c14, 1700028I16Rik, Pcdhga4, Large2, Liph, Mir99ahg, Tigar, Ttll9, Kif6, Mpped2, Obi1, Spryd4, Trappc3, Ogdhl, P2rx2, Cgref1, Pygo2, Slc16a12, St7, Whamm, Pla2g2c, Epn3, Eps8l2, Ppp1r42, Zfyve28,
Syt14, Epha6, Dlx2, Zfp983, Ccs, Rps6kc1, Acp3, Msx3, Pbdc1, Btd, Stpg2, Dpagt1, Kcnj11, Cenpk, Toe1, Gpr158, Macrod1, Ptrh2, Epha1, Tagln, Bltp3a, 9330175M20Rik, Lynx1, B4galt7, Tlcd4,
Castor1, Insl6, Eef1a2, Ino80dos, Lama3, Drc5, Armc3, Ndfip1, Cyp20a1, Smap2, Kcne4, Slc25a27, Optn, Acss3, Cibar1, Fsd1, Mfap1a, Ncapg, Il6ra, Tgfbi, Dclk3, Clip3, Zbtb14, Snap47, 2810405F15Rik,
Larp6, Hpgd, Napb, Pop5, Ern1, Dnajc2, Nt5c1a, H2-Q4, Cntn5, Caprin2, Cebpzos, N4bp2l1, Tmem129, Rab18, Stx1a, Ribc2, Ppp1r3c, Psmg1, Gprin3, Efcab6, Uaca, Nme4, Rbak, Coq3, Chrm2,
Nrarp, Ric3, Pitx2, Adad1, Rassf6, Ilf2, Pik3ap1, Ssr3, Nmu, Nox4, Insc, Rasgef1a, 1700125G02Rik, Tekt2, Mirlet7i, Ssr2, 2900005J15Rik, Uvssa, Dnai3, Mir34b, Spc24, Rab27a, Efhb, Pou3f4, Matk,
Mcoln3, Itga7, Patj, Rad9a, Gabra2, Pde8b, Tmem86a, Pgf, Ptgfr, Pkd2l2, Sppl2a, Tead4, Rsl1, Nup62, Slco4c1, Lum, Dpp7, Pdha1, Olfml2b, Smtnl2, Idh3a, Mrpl16, Zfp92, Kcng3, Hcrtr2, Ikzf2,
Snrpb2, Gfra1, Stn1, Gm20063, Hadh, Mt2, Rem1, Mcts2, Slc29a1, Tmem177, Fam163b, Rims1, Bicdl2, Tmem119, Espn, Prox1, Nck1, Fut8, 4921536K21Rik, Ell3, Ergic2, Inava, Egflam, Mturn, Rasgrf1,
Polr3c, Prpf40a, Dvl2, Gtf2f1, Pcdhga10, Rtl8a, Prkcsh, Ihh, Ninj1, Arfgef3, Snrnp35, Hdhd3, Or5m3b, Slc9b2, Xk, Nkx6-2, Vat1, Plpp6, Mapk10, Tom1l2, Gm12522, Arhgap28, Galnt9, Dnttip2, Sh3glb2,
Farsb, Prob1, Matcap2, Gpr156, Spsb2, Zfp455, Nhej1, Etnk2, Pigo, Snap91, Ccdc160, Sigmar1, Adamts15, Zdhhc1, Zfp428, Pcdhga6, Bcan, Exosc3, Itga1, Zfp1008, Urod, Plekhg6, 4933427E11Rik, Acy1, Col4a3,
Oplah, Pgbd5, Smkr1-ps, AW209491, Zmynd15, Barx2, Slfn9, Nkx3-1, Trim14, Tmem14a, Fam168a, Pcdhgb2, Pyroxd2, Ppme1, Zfp456, Cldn34c1, Jmjd1c, Rrp12, Cd1d2, Il17d, Rnf112, Hcn3, Gja4, Wbp4, Letm1,
Gmds, Tjp2, Rab10os, 2610035D17Rik, Zmat4, Tpd52l2, Plin3, AI429214, Gnaz, Tac1, Gm10549, Ipo7, Pllp, Gsto2, Ganc, Ldhd, Nek5, Minar2, Snta1, Rassf5, Mc5r, Dnajc15, Gpr101, Fstl3, Tnip2,
Snrnp200, Dtx3l, A930018P22Rik, Krt7, Tnfrsf11b, Lamc3, Tpcn2, C87436, Kcnt1, Paqr7, Sertm2, Cryz, St6galnac5, Ddx60, Dbx2, Cdh6, Pygb, Prr15, Acyp2, Minpp1, Cfap95, Cetn3, Poldip2, 2410018L13Rik, Ppp1r1b,
Tpcn1, Vps25, Pde4b, 4732416N19Rik, Oxct2b, Spag6, Hsbp1, Esr1, Ankrd45, Shoc2, 4933408J17Rik, Isl2, Mfsd6, Slc7a11, Ccdc28b, Gsdme, Pih1d1, Vps28, Rab2a, Rbm48, Hebp2, Pkp1, Pkhd1l1, Plcl1, Actr1b,
Nol3, Zfp953, Haghl, Odf2l, Sat2, Tnfsf11, Zfp948, Mei4, Ankrd39, Ahdc1, Kcnip3, Trpa1, Scn5a, Srgap3, Eeig1, Nfatc2, Irgm1, Mcidas, Lratd1, Atg2b, Vrk3, Ssc4d, Timp4, Mir128-2, Phtf1,
Gm16702, Pofut4, Zfp389, Irf4, Tmem132d, Prr14, F2rl1, Crnde, Capns1, Stc2, Lrrtm3, Lyst, Ucp2, Drd5, 5730522E02Rik, Rnf182, Mis18bp1, Arhgap35, Irak4, Gphr, Ift70a1, Ramp3, Tlr5, Bbs4, Zfp873,
9230116N13Rik, Tacc2, Aldh16a1, Prpf3, Nudt13, Stard4, Dock6, Zfp85, Pyroxd1, Tubb3, Acox3, Fndc3c1, Gm266, Sh3pxd2a, Rab29, Dcps, Ufsp2, Grip1os2, Ppif, Fam131c, Chac1, Sbds, Poglut2, Aldh1a3, Rfc3,
Ctsz, Asrgl1, Mtif2, Metap1, Zfp784, Ethe1, P2ry1, Cntnap3, Cdca5, Trim11, Alkal2, Dock1, Nkx3-2, Layn, Plekhb2, Epg5, Zfp286, Rdh12, Sh3bgr, Ccn3, Stk4, Sgcd, Pla2g7, Pawr, Thbs4,
Castor2, Med17, Acox1, AF529169, Ptk2b, Slc52a2, Kmt5b, Nemp2, Rnf39, 6430571L13Rik, Fam53b, Tgm2, Pla2g4e, Lemd2, Tmem139, Mob2, Gprin1, Sema4d, Gpnmb, Drc2, Stox1, Vkorc1, Smim11, Rad51ap1, Gins3,
Tmub1, Plekho2, Adgrl4, Commd5, Zfp385b, Ntsr1, Zfr2, Spry4, Gba1, En2, Snhg4, Ptchd1, Spdya, E130114P18Rik, Gpr162, Tubd1, Diras1, Crebl2, Radx, Bhlha15, Gnptg, Slc9a1, Lgr5, Npl, Acss1,
Ptgr3, Tk1, Dnah1, Polq, Nkiras2, Trdmt1, Fam241b, Eed, Pnpla2, Dkk1, Cib2, Psme1, Cfap300, Gab2, Bag2, Gstm2, Zfp446, Zfp28, Pheta1, Map7d3, Zfp661, Espl1, Rxylt1, Cwf19l2, Msh2,
Wdr31, Sphkap, Asf1b, BC051628, Poc1a, Ppm1e, Pcmtd2, Col11a1, Peg12, Gprc5a, Spef1, Entpd3, Gm5089, Rgs16, Masp1, Tgoln1, Eno4, Ssh2, Gm13031, Neurog1, Prok2, Arhgap11a, Amt, A230056P14Rik, Ythdc2,
AV051173, Lmo7, Hivep1, Snai3, Pola1, 2310009B15Rik, Rab42, Tfcp2, Creld1, Nrg4, Dlg3, Zfp641, Bbs5, Selenoo, Dgkg, Hacd4, Tma16, Eln, Pmf1, Phf1, Hspa4l, Vac14, Sertm1, Akap8, Lrig2,
Mppe1, Ppara, Serpinb9, Lss, 0610039K10Rik, 4930555B11Rik, Zfp322a, Orc6, Cyb5r2, Hdx, Slc60a2-ps2, Antkmt, Mtmr9, Fam171b, 5730455P16Rik, Mpzl3, Lrat, Scn9a, Atg4c, Tom1l1, Cdk18, Zkscan16, Usp10, Eci3, Htatip2,
Spdyaos, Msl3l2, A230070E04Rik, Tpm2, Sec11a, Bgn, Tmem74, Smim10l2a, Zfp770, Rpa2, Tmem68, Efna4, Mir1932, Marchf10, Sqle, Plekha1, Nbeal2, Ing4, Idh1, Tlr2, Mir212, Nkapl, Irf2bp1, Cdk20, Mrc2,
Gsap, Ralyl, FUT10, Ankef1, Tbx20, Elapor2, Lrpap1, Nt5c, Tor1b, Shfl, Gm20556, Zfp9, Ca13, Adap2, Lrrc27, AA387883, Zfp114, Dync2li1, Bub3, 1110038F14Rik, Pla2r1, Tmem121b, Tmem53, Nfkb1, Prrt3,
B3galnt2, Nol10, Glt8d1, Mir1893, Helt, Dnaaf11, Glb1l2, Tex26, Tcf25, Leng8, Eml3, Cul2, Rnf227, Fmod, Zfp619, Apela, Spata7, A930024E05Rik, Gltp, Cda, Herpud1, Pstpip2, Kbtbd4, Esr2, Acaa1b,
Pcolce2, Slc19a3, Dmac2, Nusap1, Col7a1, Adam22, Tifa, Gm10046, Adcy7, 4933406C10Rik, Dym, Cetn2, Smoc1, Rrp36, Rspo2, Pcsk2, 1700101I11Rik, Wdr46, Atp6v1a, Copz1, Arsg, Pakap, C130074G19Rik, Mmd2, Nipsnap3a,
Plgrkt, Plcd3, Sec61a2, Adora2b, Tmem214, Fam3a, Zfp13, Gtf2f2, Tmem63c, Adi1, Stx5a, Iqschfp, 4933401D09Rik, Gm19466, Bspry, Lrrd1, Shisa5, Zfp729a, Vma22, Abcb6, Mmp15, Vax2, Pou2f3, Platr22, Pcdhgc4,
Tfpt, Agbl3, Nckap5, Ca11, Hapln3, Zc3h12a, Nap1l3, Ercc5, Pcdhgb8, Mab21l3, Nags, Otud5, Atf6, Bst2, Ndufa10, A830018L16Rik, Krt18, Zfp872, Prxl2b, Rab5c, Khdrbs2, Rab39b, Tspan15, Gata3un, Chst3,
Ildr1, Rabggta, Ccnb2, Rnf144b, Myadml2, BC029722, Cyp27a1, Supt20, Ctsk, Mrpl48, Endod1, Hps1, Fkbpl, Dmap1, Rbm12b2, Churc1, Ifitm10, Pdgfd, Meis3, Ppp6r1, Snx2, Lingo3, Ankmy1, Atm, Arf3,
Tsc22d1, Cimip2c, Pcdhac1, Lhx1os, Zfp169, Surf2, Cfap299, Paip2, Lpar3, Slc38a7, Artn, Fam110c, Chdh, Tmed4, Gm10421, Gstm6, Mtrf1, Trmt5, Cstpp1, Mrps23, Pdik1l, Pcmt1, Gm11346, Rnaseh2b, Shd,
Htr1f, Spag8, B430319G15Rik, Npas3, Nrros, Megf10, Napa, Gprc5c, Idua, Wif1, Agbl4, Prickle2, Mroh5, Shcbp1l, Map4k2, C330013E15Rik, Sec61g, Dydc1, Zfp429, Nr3c2, Smug1, Pura, Hps5, Ptgis, Med4,
Nsun6, Vat1l, Polr3b, Selenbp1, Zfp563, Zfp459, A930015D03Rik, Idh3g, 4930444P10Rik, H2-L, Flad1, Marveld2, Pon3, Dusp22, Usp53, Zfp108, Nmral1, Ybey, Pacc1, Ripply2, Senp1, Zbtb8b, Zyg11a, Il17rb, Cyb5d2,
Mlxipl, Scara5, Gipc2, 2610318N02Rik, Gins1, Dcxr, Sct, Efhc2, Myo5b, Tial1, Kif24, Golga1, Tfap2e, Eri3, Mertk, Tomt, Htr5b, Lmtk2, Lrtm2, Gfus, Wdr45, Matn3, Snord68, Rnf141, Zfp36, Gch1,
Trh, Bco2, Gtf2h4, Rmnd5b, Myo1e, Gabarapl1, Fsd1l, Pex6, Ago1, Itgb4, 1810021B22Rik, Smpd5, Wasf2, Gm5148, Syn1, Mrrf, E130304I02Rik, Gdap2, Uqcc1, Gm6981, Vstm2a, Asic1, Golim4, Sgo2b, Cftr,
Mien1, A330041J22Rik, Tert, Tafa4, Shisal2b, Alg14, Fbxl3, Med16, Tmem50a, Cdc37, Chmp4c, Pde4dip, Itpk1, Scamp5, Diaph3, Lyrm4, Itga3, Paqr8, Lyrm2, Parp11, Kat5, 4931440J10Rik, Nhlrc1, Clec2d, Ppp1r2-ps3,
Cyp46a1, Gm20754, Cd274, Tmem116, Gpt2, Gjd2, Lrrc57, Cyb5b, Fam174c, Inpp1, Tdrkh, Ccdc86, Zfp958, Dbp, Lrrc15, Wdr1, Map3k15, Vezt, Myd88, Arhgap42, Tsn, Ggact, Epb41l4a, Usp28, Mxd1,
Fchsd1, Pcp4l1, Lhfpl7, Jakmip3, Hrh2, Zc3hav1l, Gm16576, Mad2l2, Tnrc6c, Sox14, Thoc6, Dusp2, Atf7, Reps2, Pex26, Ovol2, Srprb, Ebag9, Coxfa4l3, Rit2, Mnx1, Irak2, Ccp110, Slc35f2, Spata18,
Rsph4a, Trib3, Snx31, Bkgd, Gemin8, Nrde2, Dennd4a, Kank4, Ntn4, Zfp738, H2-D1, Klhl36, Pgm1, Evpl, Cpne5, A930001C03Rik, Zfp850, Slc4a11, Lysmd3, Zfp473, Srfbp1, Ttll3, Zfp760, Dleu7, H2-Q10,
Heatr3, Ntng1, 1810044D09Rik, Slc29a3, Hgh1, Lrif1, Atxn10, Slc6a1, Gcc2, Foxi3, Gm15997, E130112N10Rik, Slc2a10, Eid2, Ifih1, BC028528, Lin7b, Top2b, Glt1d1, Prelid2, H2-Ab1, Nsg2, Zfp82, Tubb2a, Scand1,
Pif1, Ech1, Zswim9, Flt3l, Fmnl1, Entrep3, Prdm1, Nipal2, Tnk2, Themis2, Adra1b, Msrb3, Stard5, Acot2, Syt10, LTO1, Sv2a, B4galnt3, Foxred2, Inpp5b, Akap5, Mrps17, Onecut3, Fbxo7, Eva1c,
Galnt17, Pcca, Rab19, Gucy1a2, Rsu1, Igfbpl1, Pim1, Ogfod3, Snx19, Mtpap, Tlx1, Zfp109, Pvr, Mfsd2b, Mettl13, Vdr, Vcf2, Slc41a2, Mon1b, Kansl2, Stk39, Mir199b, Dhodh, Paf1, Far1,
Brf2, Hoxa3, 1700003M07Rik, Tceal5, Saal1, Idi1, 1810010H24Rik, Ryr1, Tctn3, Cav2, Bmp8b, Cpox, Mall, Lhx9, Timm17b, Paox, Chrna3, Mybpc1, Sf3b6, Zfp954, Kif22, Nes, Dlx4, Bcor, Pcdhga2,
Zfp385a, Coro1a, Zfp963, Maob, Ppp1r3b, Specc1, Lgr6, Dlx1, Gpc2, Synj1, Slc41a1, Ppp1r10, Nup58, Zfp146, Efcab7, Sugp2, Nell1, P3h2, Vps37c, Zfp773, Pcdhga1, Fbxl17

Gene set: H3K4me3 limb mm9
